Organism: Homo sapiens
Source: Harmonizome dataset HMDB Metabolites of Enzymes
Set type: metabolite
Association: protein-metabolite associations by manual literature curation
Measurement: association by literature curation

Genes (34):
- APOA1 (apolipoprotein A1)
- APOA4 (apolipoprotein A4)
- APOA5 (apolipoprotein A5)
- APOB (apolipoprotein B)
- APOC3 (apolipoprotein C3)
- APOE (apolipoprotein E)
- CD36 (CD36 molecule (CD36 blood group))
- CEL (carboxyl ester lipase)
- CES1 (carboxylesterase 1)
- CETP (cholesteryl ester transfer protein)
- CPT1A (carnitine palmitoyltransferase 1A)
- CPT1B (carnitine palmitoyltransferase 1B)
- CPT2 (carnitine palmitoyltransferase 2)
- DGAT1 (diacylglycerol O-acyltransferase 1)
- DGAT2 (diacylglycerol O-acyltransferase 2)
- LIPA (lipase A, lysosomal acid type)
- LIPC (lipase C, hepatic type)
- LIPE (lipase E, hormone sensitive type)
- LIPF (lipase F, gastric type)
- LIPG (lipase G, endothelial type)
- LPL (lipoprotein lipase)
- MGLL (monoglyceride lipase)
- MOGAT1 (monoacylglycerol O-acyltransferase 1)
- MOGAT2 (monoacylglycerol O-acyltransferase 2)
- MOGAT3 (monoacylglycerol O-acyltransferase 3)
- MTTP (microsomal triglyceride transfer protein)
- P4HB (prolyl 4-hydroxylase subunit beta)
- PLB1 (phospholipase B1)
- PNLIP (pancreatic lipase)
- PNLIPRP1 (pancreatic lipase related protein 1)
- PNLIPRP2 (pancreatic lipase related protein 2 (gene/pseudogene))
- PNPLA3 (patatin like domain 3, 1-acylglycerol-3-phosphate O-acyltransferase)
- PNPLA4 (patatin like domain 4, phospholipase and triacylglycerol lipase)
- SLC27A1 (solute carrier family 27 member 1)

Set: TG(22:2(13Z,16Z)/20:4(5Z,8Z,11Z,14Z)/18:4(6Z,9Z,12Z,15Z))
Link: http://www.hmdb.ca/metabolites/HMDB54535
